Relations of Homo sapiens LNX2 in curated interaction databases, through Pathway Commons

LNX2 interacts with ATP5F1B (IntAct/BioGRID) [PMID 21516116, 29892012, 31515488]; ATXN1 (IntAct) [PMID 32814053]; B2M (IntAct) [PMID 20064372]; C10orf88 (IntAct/BioGRID) [PMID 21516116, 29892012, 31515488]; CABP4 (IntAct/BioGRID) [PMID 27107012]; CBX4 (BioGRID) [PMID 22889411]; CBX5 (IntAct) [PMID 32814053]; CCT3 (IntAct/BioGRID) [PMID 27107012]; CD8A (BioGRID) [PMID 22045731]; CDK2 (IntAct/BioGRID) [PMID 27107012]; CDK4 (IntAct/BioGRID) [PMID 27107012]; CDKN2C (IntAct/BioGRID) [PMID 27107012]; CRK (IntAct/BioGRID) [PMID 27107012]; CXADR (BioGRID) [PMID 22889411]; DDA1 (BioGRID) [PMID 21516116]; DRAP1 (IntAct/BioGRID) [PMID 27107012]; E4F1 (IntAct) [PMID 21666599]; EAF2 (IntAct/BioGRID) [PMID 27107012]; EPHA7 (BioGRID) [PMID 29121065]; FANCG (IntAct/BioGRID) [PMID 27107012]; FHL3 (IntAct/BioGRID) [PMID 27107012]; GADD45A (IntAct/BioGRID) [PMID 27107012]; GJD2 (BioGRID) [PMID 30295974]; GLRX3 (IntAct/BioGRID) [PMID 27107012]; GRAP2 (IntAct/BioGRID) [PMID 27107012].
LNX2 interacts with GRB2 (IntAct/BioGRID) [PMID 27107012]; HSPB1 (IntAct) [PMID 32814053]; HTT (IntAct) [PMID 32814053]; IGSF5 (BioGRID) [PMID 16832352]; IKBKG (IntAct/BioGRID) [PMID 30561431]; IL16 (BioGRID) [PMID 21516116]; INMT (IntAct/BioGRID) [PMID 27107012]; IP6K2 (IntAct/BioGRID) [PMID 21516116, 29892012, 31515488]; KIF1B (IntAct) [PMID 32814053]; KLHL11 (BioGRID) [PMID 29121065]; L3MBTL2 (IntAct/BioGRID) [PMID 27107012]; LATS2 (BioGRID) [PMID 24255178]; LGALS14 (IntAct/BioGRID) [PMID 27107012]; LNX1 (BioGRID) [PMID 22889411]; LRRC8E (IntAct/BioGRID) [PMID 21516116, 29892012, 31515488]; MAP2K5 (IntAct/BioGRID) [PMID 21516116, 29892012, 31515488]; MAPK9 (IntAct/BioGRID) [PMID 21516116, 29892012, 31515488]; MCM7 (IntAct/BioGRID) [PMID 27107012]; MDGA1 (BioGRID) [PMID 22889411]; MECOM (BioGRID) [PMID 23858473]; MLX (IntAct/BioGRID) [PMID 27107012]; MRFAP1L1 (IntAct/BioGRID) [PMID 27107012]; MSRB3 (IntAct/BioGRID) [PMID 21516116]; MYLIP (IntAct/BioGRID) [PMID 21516116, 29892012, 31515488]; NAGK (IntAct/BioGRID) [PMID 27107012].
LNX2 interacts with NMD3 (IntAct/BioGRID) [PMID 21516116, 29892012, 31515488]; NOTCH1 (IntAct/BioGRID) [PMID 27229929]; NTAQ1 (IntAct/BioGRID) [PMID 27107012]; NUDT14 (IntAct/BioGRID) [PMID 27107012]; NUMB (IntAct/BioGRID) [PMID 25814554, 26451611]; NXF1 (BioGRID) [PMID 22658674]; OPTN (IntAct/BioGRID) [PMID 21516116, 29892012, 31515488]; PALS1 (IntAct) [PMID 33864728]; PARVG (IntAct/BioGRID) [PMID 27107012]; PDZRN3 (BioGRID) [PMID 22889411]; PDZRN4 (BioGRID) [PMID 22889411]; PEG10 (IntAct/BioGRID) [PMID 21516116, 29892012, 31515488]; PHYKPL (IntAct/BioGRID) [PMID 21516116, 29892012, 31515488]; PIK3R1 (IntAct/BioGRID) [PMID 27107012]; PIK3R3 (IntAct/BioGRID) [PMID 21516116]; PKDREJ (BioGRID) [PMID 22889411]; PLEKHG5 (BioGRID) [PMID 22087225]; POLR1C (IntAct/BioGRID) [PMID 27107012]; PPIH (IntAct/BioGRID) [PMID 27107012]; PPIL1 (IntAct/BioGRID) [PMID 27107012]; PRKCA (BioGRID) [PMID 22087225]; PSMD5 (IntAct/BioGRID) [PMID 27107012]; PSMF1 (IntAct/BioGRID) [PMID 27107012]; PTCD3 (IntAct/BioGRID) [PMID 21516116, 29892012, 31515488]; PTPN14 (IntAct) [PMID 22810586].
LNX2 interacts with RAB6B (IntAct/BioGRID) [PMID 27107012]; RBM17 (BioGRID) [PMID 21516116]; RLIM (IntAct/BioGRID) [PMID 22493164]; RNF138 (IntAct/BioGRID) [PMID 22493164]; ROPN1 (IntAct/BioGRID) [PMID 27107012]; RPA2 (IntAct/BioGRID) [PMID 27107012]; SCLY (IntAct/BioGRID) [PMID 21516116, 29892012, 31515488]; SCNM1 (IntAct/BioGRID) [PMID 27107012]; SFN (IntAct/BioGRID) [PMID 27107012]; SH3GLB2 (IntAct/BioGRID) [PMID 27107012]; SHISA2 (BioGRID) [PMID 22889411]; SHTN1 (BioGRID) [PMID 28981589]; SMARCB1 (IntAct/BioGRID) [PMID 27229929]; SNCA (IntAct) [PMID 32814053]; SOD1 (IntAct) [PMID 32814053]; SPRED1 (IntAct) [PMID 32814053]; SRSF11 (IntAct/BioGRID) [PMID 21516116, 29892012, 31515488]; SYNGAP1 (BioGRID) [PMID 29121065]; TAB1 (IntAct/BioGRID) [PMID 27107012]; TARDBP (IntAct) [PMID 32814053]; TBC1D7 (IntAct/BioGRID) [PMID 27107012]; TCL1A (IntAct/BioGRID) [PMID 27107012]; TGFBR2 (IntAct) [PMID 32814053]; TIFA (IntAct/BioGRID) [PMID 27107012]; TRAF1 (IntAct/BioGRID) [PMID 27107012].
LNX2 interacts with TRAF2 (IntAct/BioGRID) [PMID 21516116]; TRIM25 (IntAct/BioGRID) [PMID 20064372, 29117863]; TUBB (IntAct/BioGRID) [PMID 21516116, 29892012, 31515488]; UBE2D2 (BioGRID) [PMID 26451611]; UBE2H (IntAct/BioGRID) [PMID 27107012]; UBE2I (IntAct/BioGRID) [PMID 19549727]; UBE2T (IntAct/BioGRID) [PMID 19549727]; UBE2Z (IntAct/BioGRID) [PMID 19549727]; USP2 (BioGRID) [PMID 23105109]; VIRMA (BioGRID) [PMID 29507755]; VTN (IntAct/BioGRID) [PMID 21516116]; WFS1 (IntAct) [PMID 32814053]; YJU2 (IntAct/BioGRID) [PMID 27107012]; ZNF148 (IntAct/BioGRID) [PMID 27107012]; ZNF410 (IntAct/BioGRID) [PMID 27107012]; ZNF581 (IntAct/BioGRID) [PMID 27107012].